Organism: Bos taurus
Source: Gene Ontology annotations
Aspect: biological process
Evidence codes: IEA electronic annotation

Genes annotated directly (1):
- A0AAA9TIB6: involved in, IEA

GO term: ATF6-mediated unfolded protein response
The series of molecular signals mediated by the endoplasmic reticulum membrane stress sensor ATF6 (activating transcription factor 6). Begins with activation of ATF6 in response to endoplasmic reticulum (ER) stress, and ends with regulation of a downstream cellular process, e.g. transcription. Under conditions of endoplasmic reticulum stress, ATF6 translocates to the Golgi where it is processed by proteases to release a cytoplasmic domain (ATF6f), which operates as a transcriptional activator of many genes required to restore folding capacity.
Identifier: GO:0036500
Synonyms: activating transcription factor 6 signaling in unfolded protein response; ATF6 branch of UPR; endoplasmic reticulum unfolded protein response; ATF6 signaling; UPR signaling by ATF6 stress sensor
Parent terms: is a ER-nucleus signaling pathway; is a endoplasmic reticulum unfolded protein response
